GO term: myosin-light-chain-phosphatase activity
Species: Xenopus tropicalis
Database: Gene Ontology annotations
Description: Catalysis of the reaction: myosin light-chain phosphate + H2O = myosin light chain + phosphate.
Identifier: GO:0050115
Synonyms: [Myosin light-chain]-phosphatase activity
Parent terms: is a phosphoprotein phosphatase activity
Aspect: molecular function
Evidence codes: IEA electronic annotation; ISS sequence or structural similarity

Genes annotated directly (2):
- ppp1cb (protein phosphatase 1, catalytic subunit, beta isozyme): enables, ISS
- ppp1r12b (protein phosphatase 1 regulatory subunit 12B): enables, IEA
